Organism: Pseudomonas aeruginosa PAO1
Source: Gene Ontology annotations
Aspect: biological process
Evidence codes: IDA direct assay; IMP mutant phenotype

Genes annotated directly (1):
- plcH (hemolytic phospholipase C): involved in, IDA PMID:12410824; IMP PMID:23667230

GO term: hemolysis in another organism
The cytolytic destruction of red blood cells, with the release of intracellular hemoglobin, in one organism by another.
Identifier: GO:0044179
Synonyms: hemolysis in other organism; hemolysis of cells in other organism; hemolysis of erythrocytes in other organism; hemolysis of RBCs in other organism; hemolysis of red blood cells in other organism
Parent terms: is a cytolysis in another organism
